PAX7 (paired box 7)
Homo sapiens, ChEA3 tissue library, other lower GI

Content: genes co-expressed with the factor in samples of this tissue

Co-expressed genes (299):
PRR32, MYF5, KLHL41, MYH8, VGLL2, MYH3, MYL1, ARHGAP36, ACTN2, TNNT3, SLN, CHRND, CACNG1, MYMK, ACTA1, MYL4, CAV3, TNNI2, MYL11, DBX1, RPS23P8, TRDN, NEB, ACTC1, MYBPH,
DUSP29, MYBPC1, MUC12, LRRC30, CKM, AQP12B, MYF6, CHRNG, ARPP21, EBF3, TNNC2, HMGB1P28, LRRC14B, DUSP13B, KIF5C, AC090498.1, EEF1A2, FGF4, CSRP3, PPY, CA3, CASQ2, UNC45B, HJV, DADB-110M10.7,
XXBAC-BPG32J3.19, SRL, MYOM1, DCX, MYH7, APOBEC2, SUMO2P6, RYR1, RP3-407E4.2, GRIK3, GOLGA6L11P, ELAVL3, OR5M3, EEF1A1P5, RPL7P1, TIMD4, PLP1, MYOM2, IGF2, PEG10, MTCYBP18, RIMS4, TNNI1, MYOZ2, XIRP1,
KIF1A, RP3-407E4.3, PKIA, STAB2, MYT1, NRK, PHOX2B, FGF6, PAX4, DHRS7C, LDB3, CACNG5, MYOD1, ELAVL4, PKD1P5, ARID3A, AC016708.2, CTD-2287O16.1, STMN2, RIMS3, XIRP2, MEOX2, RP11-958N24.2, MPZ, RP11-738O11.13,
KCNQ2, ATP1A3, SLITRK2, GAP43, MYOG, NOS1, RP11-766F14.2, TMEM178B, SCN4A, TUBB2B, SOX10, RET, PRPH, SP6, LGSN, PPP1R3A, COL2A1, TRIM71, ERHP1, RP11-197P3.1, ASB5, SHISA7, OR4E1, TAGLN3, KIAA0408,
STMN4, AC073465.2, SLC5A7, DSCAM, CHRNA3, SNRPEP2, AC060834.2, CHRNA1, KLHL40, NOL4, TPH1, GPC3, ATP1B4, DRD5P2, RP1-249H1.3, HS3ST5, ALK, COL6A6, CNNM4, ANK2, ASTN1, NGB, SEMA3D, COL20A1, DCLK1,
TATDN2P3, DPYSL5, KCNQ5, RP3-422G23.4, MESTP4, PHOX2A, ITM2A, MAP2, CICP1, PTPRZ1, RP1-241P17.4, MAPT, RBBP4P5, CTB-23I7.1, RAD51AP2, BMP3, RPL31P28, RTN1, SORCS3, PPP1R3B, INA, LRRC55, NMRK2, PPIAP22, NCAM1,
MYOZ1, ACTL6B, NXPE1, MAMDC4, CELF3, NPM1P42, SLC18A3, MYL2, OR5BH1P, AGTR2, FAM163A, IL1RAPL2, GFRA1, SPTB, MUC5B, CACNA1B, PRAC1, SLIT1, NEUROD4, HAVCR1, HRH3, FGFR3, P2RX1, NEFL, ANKRD20A10P,
ZNF804A, CYP2W1, AMACR, CA10, GPR87, CICP11, CAMK4, GRK3, CNTNAP5, CPLX2, HMX2, PTGDR, NYNRIN, RP11-671M22.4, PEG3, MEF2C, HIC2, PLAG1, CACNA1S, TUBA1A, TRIM67, NRXN1, FOXP2, SEPTIN3, POU4F1,
ALPK3, ZNF804B, COL21A1, STOX2, HMGA2, MAGEE2, SEZ6L, PLAGL1, TMEM151B, LMOD2, SLITRK6, POU3F4, EDIL3, FBN2, ASCL1, HMX3, PPIAP14, MAB21L1, OR7E99P, PAICSP4, VSTM2A, E2F6P1, GDAP1L1, SH3GL3, MTSS1,
SCN7A, GAB1, SH3GL2, RP3-366N23.4, TEX47, HSD17B7P1, RP11-211N8.6, FOXA1, PARP4P1, TMOD2, SOX2, WSCD2, LRATD1, OR5P2, PLXNA2, TMEFF2, SOX21, KRT8P21, TMPRSS11A, CACNA1E, RP11-424I3.1, POU3F3, ST6GAL1, CTC-425K20.1, HIF3A,
IGF2BP1, RARB, OR5E1P, SLC25A6P1, FBN3, LDHAL6DP, GRHL3, TBX4, RP11-292B8.2, PRG3, DSCAML1, LHX8, AC108059.1, KIF5A, IGSF3, SATB2, AP000857.2, PAX9, C1QL2, PLEKHA6, RP3-403A15.5, OR5P3, SCGN, KLF5
